Organism: Drosophila melanogaster
Source: Gene Ontology annotations
Aspect: biological process
Evidence codes: HGI high-throughput genetic interaction; IBA biological aspect of ancestor; IDA direct assay; IGI genetic interaction; IMP mutant phenotype; ISS sequence or structural similarity

Genes annotated directly (23):
- alph (alphabet): involved in, IMP PMID:16600208; HGI with Ras85D PMID:24643257; IBA
- aos (argos): involved in, IMP PMID:9531530
- ATPsynD (ATP synthase, subunit D): involved in, IMP PMID:25220459
- Cbl (Cbl proto-oncogene): involved in, IGI with Ras85D PMID:10918586
- CG10298 (uncharacterized protein): involved in, ISS PMID:19309003
- CG17917 (uncharacterized protein): involved in, ISS PMID:19309003
- CG6180 (uncharacterized protein): involved in, ISS PMID:19309003
- CG7054 (uncharacterized protein): involved in, ISS PMID:19309003
- Kcmf1 (Potassium channel modulatory factor 1): involved in, IGI with Usp47 PMID:27552662
- Mkp3 (Mitogen-activated protein kinase phosphatase 3): involved in, IDA PMID:11742539; IGI with rl PMID:15704110; IBA
- Nil (Nilkantha): involved in, IBA
- Pebp1 (Phosphatidylethanolamine-binding protein 1): involved in, IMP PMID:29719584
- poe (purity of essence): involved in, IGI with Usp47 PMID:27552662
- PTP-ER (Protein tyrosine phosphatase-ERK/Enhancer of Ras1): involved in, IMP PMID:10394362; HGI with Ras85D PMID:24643257
- Ptp61F (Protein tyrosine phosphatase 61F): involved in, IGI with Ras85D PMID:24752400; IGI with rl PMID:24752400; IGI with Egfr (part of negative regulation of epidermal growth factor receptor signaling pathway) PMID:28544778; IBA
- RhoGAP5A (Rho GTPase activating protein at 5A): involved in, IMP PMID:17438281
- S6kII (Ribosomal protein S6 kinase II): involved in, IDA PMID:16763554
- sl (small wing): involved in, IGI with rl PMID:9811587
- Spred (Sprouty-related protein with EVH-1 domain): involved in, IDA PMID:11495895; IBA
- sty (sprouty): involved in, IMP PMID:10457022; IBA
- tum (tumbleweed): involved in, IMP PMID:11076763
- Ubc6 (Ubiquitin conjugating enzyme 6): involved in, IGI with Usp47 PMID:27552662
- Ufd4 (Ubiquitin fusion-degradation 4-like): involved in, IGI with Usp47 PMID:27552662

GO term: negative regulation of ERK1 and ERK2 cascade
Any process that stops, prevents, or reduces the frequency, rate or extent of signal transduction mediated by the ERK1 and ERK2 cascade.
Identifier: GO:0070373
Synonyms: down regulation of ERK1 and ERK2 cascade; down-regulation of ERK1 and ERK2 cascade; downregulation of ERK1 and ERK2 cascade; negative regulation of ERK1 and ERK2 signaling pathway; negative regulation of ERK1 and ERK2 signalling pathway; negative regulation of ERK1/2 cascade
Parent terms: is a negative regulation of MAPK cascade; is a regulation of ERK1 and ERK2 cascade
Regulates: negatively regulates ERK1 and ERK2 cascade
